# GOBP_CELLULAR_RESPONSE_TO_KETONE

Organism: Homo sapiens
Source: MSigDB 2026.2.Hs, GO biological process

cellular response to ketone

Members (96):
ACOD1, ADAM15, ADCY1, ADCY2, ADCY3, ADCY5, ADCY6, ADCY8, AHR, AIFM1, AKAP8, AKR1C2, AKR1C3, AKT1, ANKRD13C, AQP1, AR, ASS1, ATP5F1A, AXIN2, BTG2, CASP9, CCL19, CCL21, CCR7,
CFLAR, CFTR, CREB1, CYBA, DEFB104A, DEFB104B, ELK1, ERRFI1, FBP1, FECH, FOS, FOXO3, GAS6, GATD1, GNAI1, GNAS, GNB1, GNG2, GOLPH3, HAGH, HCN2, HNF1A, IGFBP7, INHBB, KLF9,
LARP1, LRRK2, MAP4K1, MIR342, MMP14, NCF1, NCOA4, NR3C1, PARK7, PCK1, PCK2, PIM3, PNKD, POSTN, PRKD1, PTGDR, PTGDR2, PTGER2, PTGER4, PTGFR, RAP1A, SCNN1A, SCNN1B, SCNN1D, SCNN1G,
SERPINF1, SFRP1, SIRT1, SLC39A9, SLC5A5, SOX10, SP1, SPHK2, SPP1, SRC, SRD5A1, TBX2, TFAP4, TGFB1, TNFSF4, TRERF1, UCP1, UGT3A2, USP8, VPS54, XRN1

Exact source: GO:1901655
